Organism: Homo sapiens
Source: Harmonizome dataset Pathway Commons Protein-Protein Interactions
Set type: interacting protein
Association: protein-protein associations from low-throughput or high-throughput protein-protein interaction data
Measurement: association by data aggregation

Genes (4):
C8B, C8G, C9, CD59

Gene list: C8A
complement component 8, alpha polypeptide. C8 is a component of the complement system and contains three polypeptides, alpha, beta and gamma. This gene encodes the alpha subunit of C8. C8 participates in the formation of the membrane attack complex (MAC). The MAC assembles on bacterial membranes to form a pore, permitting disruption of bacterial membrane organization. Mutations in this gene cause complement C8 alpha-gamma deficiency. [provided by RefSeq, Nov 2008] (NCBI Entrez Gene Database, 731)
Link: http://www.ncbi.nlm.nih.gov/gene/731
